Calcium channel
Homo sapiens, Human Protein Atlas

Genes (75):
- CACNA1A (calcium voltage-gated channel subunit alpha1 A)
- CACNA1B (calcium voltage-gated channel subunit alpha1 B)
- CACNA1C (calcium voltage-gated channel subunit alpha1 C)
- CACNA1D (calcium voltage-gated channel subunit alpha1 D)
- CACNA1E (calcium voltage-gated channel subunit alpha1 E)
- CACNA1F (calcium voltage-gated channel subunit alpha1 F)
- CACNA1G (calcium voltage-gated channel subunit alpha1 G)
- CACNA1H (calcium voltage-gated channel subunit alpha1 H)
- CACNA1I (calcium voltage-gated channel subunit alpha1 I)
- CACNA1S (calcium voltage-gated channel subunit alpha1 S)
- CACNA2D1 (calcium voltage-gated channel auxiliary subunit alpha2delta 1)
- CACNA2D2 (calcium voltage-gated channel auxiliary subunit alpha2delta 2)
- CACNA2D3 (calcium voltage-gated channel auxiliary subunit alpha2delta 3)
- CACNA2D4 (calcium voltage-gated channel auxiliary subunit alpha2delta 4)
- CACNB1 (calcium voltage-gated channel auxiliary subunit beta 1)
- CACNB2 (calcium voltage-gated channel auxiliary subunit beta 2)
- CACNB3 (calcium voltage-gated channel auxiliary subunit beta 3)
- CACNB4 (calcium voltage-gated channel auxiliary subunit beta 4)
- CACNG1 (calcium voltage-gated channel auxiliary subunit gamma 1)
- CACNG2 (calcium voltage-gated channel auxiliary subunit gamma 2)
- CACNG3 (calcium voltage-gated channel auxiliary subunit gamma 3)
- CACNG4 (calcium voltage-gated channel auxiliary subunit gamma 4)
- CACNG6 (calcium voltage-gated channel auxiliary subunit gamma 6)
- CACNG7 (calcium voltage-gated channel auxiliary subunit gamma 7)
- CACNG8 (calcium voltage-gated channel auxiliary subunit gamma 8)
- CALHM1 (calcium homeostasis modulator 1)
- CALHM3 (calcium homeostasis modulator 3)
- CATSPER1 (cation channel sperm associated 1)
- CATSPER2 (cation channel sperm associated 2)
- CATSPER3 (cation channel sperm associated 3)
- CATSPER4 (cation channel sperm associated 4)
- CHRNA10 (cholinergic receptor nicotinic alpha 10 subunit)
- CHRNA9 (cholinergic receptor nicotinic alpha 9 subunit)
- CNGA1 (cyclic nucleotide gated channel subunit alpha 1)
- CNGA2 (cyclic nucleotide gated channel subunit alpha 2)
- CNGA3 (cyclic nucleotide gated channel subunit alpha 3)
- CNGA4 (cyclic nucleotide gated channel subunit alpha 4)
- CNGB1 (cyclic nucleotide gated channel subunit beta 1)
- ITPR1 (inositol 1,4,5-trisphosphate receptor type 1)
- ITPR2 (inositol 1,4,5-trisphosphate receptor type 2)
- ITPR3 (inositol 1,4,5-trisphosphate receptor type 3)
- MCOLN2 (mucolipin TRP cation channel 2)
- MCU (mitochondrial calcium uniporter)
- ORAI1 (ORAI calcium release-activated calcium modulator 1)
- ORAI2 (ORAI calcium release-activated calcium modulator 2)
- ORAI3 (ORAI calcium release-activated calcium modulator 3)
- PANX1 (pannexin 1)
- PKD1L1 (polycystin 1 like 1, transient receptor potential channel interacting)
- PKD1L3 (polycystin 1 like 3, transient receptor potential channel interacting)
- PKD2 (polycystin 2, transient receptor potential cation channel)
- PKD2L1 (polycystin 2 like 1, transient receptor potential cation channel)
- RYR1 (ryanodine receptor 1)
- RYR2 (ryanodine receptor 2)
- RYR3 (ryanodine receptor 3)
- TMCO1 (transmembrane and coiled-coil domains 1)
- TMEM37 (transmembrane protein 37)
- TPCN1 (two pore segment channel 1)
- TPCN2 (two pore segment channel 2)
- TRPA1 (transient receptor potential cation channel subfamily A member 1)
- TRPC1 (transient receptor potential cation channel subfamily C member 1)
- TRPC3 (transient receptor potential cation channel subfamily C member 3)
- TRPC4 (transient receptor potential cation channel subfamily C member 4)
- TRPC5 (transient receptor potential cation channel subfamily C member 5)
- TRPC6 (transient receptor potential cation channel subfamily C member 6)
- TRPC7 (transient receptor potential cation channel subfamily C member 7)
- TRPM2 (transient receptor potential cation channel subfamily M member 2)
- TRPM3 (transient receptor potential cation channel subfamily M member 3)
- TRPM6 (transient receptor potential cation channel subfamily M member 6)
- TRPM7 (transient receptor potential cation channel subfamily M member 7)
- TRPV1 (transient receptor potential cation channel subfamily V member 1)
- TRPV2 (transient receptor potential cation channel subfamily V member 2)
- TRPV3 (transient receptor potential cation channel subfamily V member 3)
- TRPV4 (transient receptor potential cation channel subfamily V member 4)
- TRPV5 (transient receptor potential cation channel subfamily V member 5)
- TRPV6 (transient receptor potential cation channel subfamily V member 6)
